Gene list: TG(16:0/20:2n6/18:1(9Z))
Species: Homo sapiens
Database: Harmonizome dataset HMDB Metabolites of Enzymes
Link: http://www.hmdb.ca/metabolites/HMDB44313
Set type: metabolite
Association: protein-metabolite associations by manual literature curation
Measurement: association by literature curation

Genes (34):
- APOA1 (apolipoprotein A1)
- APOA4 (apolipoprotein A4)
- APOA5 (apolipoprotein A5)
- APOB (apolipoprotein B)
- APOC3 (apolipoprotein C3)
- APOE (apolipoprotein E)
- CD36 (CD36 molecule (CD36 blood group))
- CEL (carboxyl ester lipase)
- CES1 (carboxylesterase 1)
- CETP (cholesteryl ester transfer protein)
- CPT1A (carnitine palmitoyltransferase 1A)
- CPT1B (carnitine palmitoyltransferase 1B)
- CPT2 (carnitine palmitoyltransferase 2)
- DGAT1 (diacylglycerol O-acyltransferase 1)
- DGAT2 (diacylglycerol O-acyltransferase 2)
- LIPA (lipase A, lysosomal acid type)
- LIPC (lipase C, hepatic type)
- LIPE (lipase E, hormone sensitive type)
- LIPF (lipase F, gastric type)
- LIPG (lipase G, endothelial type)
- LPL (lipoprotein lipase)
- MGLL (monoglyceride lipase)
- MOGAT1 (monoacylglycerol O-acyltransferase 1)
- MOGAT2 (monoacylglycerol O-acyltransferase 2)
- MOGAT3 (monoacylglycerol O-acyltransferase 3)
- MTTP (microsomal triglyceride transfer protein)
- P4HB (prolyl 4-hydroxylase subunit beta)
- PLB1 (phospholipase B1)
- PNLIP (pancreatic lipase)
- PNLIPRP1 (pancreatic lipase related protein 1)
- PNLIPRP2 (pancreatic lipase related protein 2 (gene/pseudogene))
- PNPLA3 (patatin like domain 3, 1-acylglycerol-3-phosphate O-acyltransferase)
- PNPLA4 (patatin like domain 4, phospholipase and triacylglycerol lipase)
- SLC27A1 (solute carrier family 27 member 1)
